# DDT

Organism: Homo sapiens
Source: Harmonizome dataset Pathway Commons Protein-Protein Interactions
Set type: interacting protein
Association: protein-protein associations from low-throughput or high-throughput protein-protein interaction data
Measurement: association by data aggregation

A chlorophenylethane that is 1,1,1-trichloro-2,2-diphenylethane substituted by additional chloro substituents at positions 4 of the phenyl substituents. It is a commonly used organochlorine insecticide. (Chemical Entities of Biological Interest Ontology, CHEBI_16130)

Genes (7):
IKBKE, HLA-B, VHL, DSTYK, UBC, EIF1B, HECW2

Link: http://www.ncbi.nlm.nih.gov/gene/1652
